Sst+ GABAergic Neuron 3 CL0000617
Homo sapiens, Enrichr library Azimuth Cell Types 2021

Set type: marker genes of a cell type
Resource: https://azimuth.hubmapconsortium.org/

Genes (10):
EPSTI1, SST, ZNF385D, GRIK1, ZMAT4, THSD7A, ELFN1, NMU, DKK2, NR2F2-AS1
